Transcription factor: Klf15 (Kruppel-like transcription factor 15)
Species: Mus musculus
Database: TFLink, small-scale evidence

Targets (6):
- Acss1 (acyl-CoA synthetase short-chain family member 1): inferred by curator [TRRUST]; PMID 14960588, 29087512
- Clcnkb (chloride channel, voltage-sensitive Kb): inferred by curator [TRRUST]; PMID 11473619, 10982849, 29087512
- Mcm2 (minichromosome maintenance complex component 2): inferred by curator [TRRUST]; PMID 22538816, 29087512
- Rbp3 (retinol binding protein 3, interstitial): inferred by curator [TRRUST]; PMID 29087512, 15277472
- Rho (rhodopsin): inferred by curator [TRRUST]; PMID 29087512, 15277472
- Serpina3k (serine (or cysteine) peptidase inhibitor, clade A, member 3K): inferred by curator [TRRUST]; PMID 22538816, 29087512
